Set: Primary hematopoietic stem cells G-CSF-mobilized Female RO_01536
Species: Homo sapiens
Database: Harmonizome dataset Roadmap Epigenomics Cell and Tissue DNA Methylation Profiles
Set type: cell type or tissue
Association: gene-cell type or tissue associations by differential methylation of gene across cell types and tissues
Measurement: DNA methylation by bisulfite sequencing, MeDIP-seq, or MRE-seq

High dna methylation (1243):
BRWD3, PASD1, FREM1, STRIP2, APOL5, CD36, TGFBRAP1, P2RX5-TAX1BP3, LOC284395, RETREG1, CCDC159, MYL3, TGFB3, PRKY, P2RX5, YEATS2, CPA2, LYPD6B, RHPN2, CPLX3, TUBB6, ENDOD1, C12orf57, CYP4F8, CPED1,
MIR3667HG, NUGGC, KCNIP1, ORAI1, RAMP3, CELF2, TMEM129, ROBO4, CHST15, MRGPRX2, RPUSD3, ARHGEF28, HOXB13, PLEKHA7, FSIP1, XRCC6P5, C2, KAZN, RPL8, MANBA, HOMER2, GJB5, ZNF853, SFXN5, PODNL1,
BAZ1B, AQP3, SUZ12P1, SPOCK1, PTPRF, FRMD4B, WDR35, SLC7A10, ALDH1L1-AS1, SHFL, DHRS3, ATXN10, CPXM2, TEKTL1, MRPL38, RALGPS1, PNCK, MBD5, SLX4IP, GREB1L, NR2C2, ARIH2, KCNH3, DDHD1, TPPP3,
SH3GLB2, ZDHHC2, PCDH12, C22orf23, CCDC141, LOC100131655, PDZD4, DPP6, UBLCP1, TRIB2, BGN, SLC75A1, ATP9A, TLCD1, HK1, GINS2, GRB7, SLC5A6, CD99L2, ANKEF1, CPD, LOC285484, ITGB8, ZNF254, GSTCD,
SP4, CLN8, LCN2, ZNF587, GBP6, FOXE3, NRG2, SNRNP35, OSTF1, SEZ6, SURF2, MED24, RNF138, FRMD8, SLC18A1, CACNA1I, CD2BP2, HABP2, MSH6, SPTB, FAIM2, CES2, ARPC4-TTLL3, ALG10B, GNB1,
ABTB3, HIP1, RUNX1, HCK, NUMA1, CPNE9, PDE4A, SLC24A1, IFNL4, BMP4, SIRT4, PLIN1, TST, HJV, HAGHL, TENM3, C1QC, CCN4, CRISPLD2, COL4A5, MED22, FEZF1, STRA6, ACTG1, SRPK3,
TLCD3B, AEN, GUCY2D, PLK3, POC1A, SLC17A5, KCNQ1, IRF2, SRL, PODXL, SMAD5-AS1, NUDCD3, CYTH4, RBFOX1, SMARCD3, ADRB3, NOL4, ZFC3H1, CPM, DHRS7B, ANPEP, CKLF, CD38, SPTBN4, OSBPL8,
PHLDB1, CABP4, RECK, SPON2, TNRC6B, CRHR2, TPBGL, SSUH2, CHADL, NHSL2, GCNT2, TOGARAM2, PIEZO2, SIX5, KDM6A, MAGEA4, DNASE1L3, SELENOM, OLFM2, BAIAP2L2, PHOSPHO2-KLHL23, DHRS7C, TONSL, RASGRP2, KDELR3,
SCRT1, TRIM45, ARSA, SLCO2A1, FHL1, MYO7B, EPSTI1, NRON, RIC8A, LFNG, MGC20647, MYRF, SSPOP, C8orf44-SGK3, H1-6, CFB, LOC100129027, FOXO4, LEMD2, C21orf58, CD22, FLOT1, GRIP2, KIF19, COL2A1,
HSF2BP, LOC729966, NPTN, PKIG, OR8S1, CARD14, COL4A2, PREP, SLCO3A1, LY86, HES2, LOC100652758, GART, EPX, SMARCAD1, ARHGEF1, FAM161A, ESPNP, L1CAM, CDC42EP5, VENTX, PHTF2, KIF13A, DRD3, PARP10,
MRPS34, IGLON5, BDH1, XRCC2, DYDC2, ANKRD37, IQCE, TRMT2A, MORC3, ATRX, TBC1D14, FYN, GABRQ, AHNAK, LIMS2, YPEL5, PRRT3-AS1, MYL5, KCNA7, PXDNL, MTIF2, STK31, ANGPTL2, KRT71, CSNK1E,
ATP1A3, LINC00210, LRRC73, MOGAT1, FAF2, GSK3B, DNAI7, CNOT10, PRRT3, RIBC2, PAK4, LRRC4C, S100A13, SOX18, KCNF1, BORCS6, C16orf82, CIDEC, FBRS, MIER3, MAP4K1, MAMDC4, MSR1, GLRA3, HPS1,
PRDM13, OPA3, FUT1, FAM20C, CHRD, NUMBL, NAA15, ITPK1, ARAP2, JRKL, BCL6B, RBP4, CYRIA, BCAT1, ADAMTSL2, RANBP3L, MIR210HG, RABAC1, MIR210, REEP2, SYNE3, NDUFA11, LOC63930, TTC12, STING1,
SP140, PIP5KL1, TMEM177, KCNH4, EYA3, MAPK3, BLTP1, CYREN, TP63, TPD52L1, SYN1, INO80E, TEF, TMEM184B, MAFB, TBCK, MRNIP, STMN4, TRIM67, PITPNC1, C20orf204, KMT5C, BOLA2, GYPC, PAPPA,
ENY2, KLHDC9, DOC2A, PEBP4, IFT172, EPHB3, CABP1, MLKL, ZFHX4, SMIM10, TMEM102, GLUL, ACER2, GLS, BLOC1S3, RHOU, MYH6, PVR, GPR143, KCTD17, PIN4, GNS, HTR6, CYB5R1, ST6GALNAC2,
IMPA2, SNX18, DIRAS2, NCOA3, DPM2, IL17RB, SMG9, GADD45B, NR6A1, NKD1, JMJD8, PTGDS, HAPLN1, SSTR5-AS1, CHCHD10, LDLRAD3, CCZ1B, TULP4, KIAA0930, FZR1, GPRASP3, SLC9A7P1, A2ML1, CENPB, LOC339529,
LHFPL4, CPEB3, KCND3, MGC39545, RAPGEF5, TMEM14B, FAM43A, FTMT, MAFK, KLF2, PLCG2, CCR6, PCYOX1, IKZF5, MAG, EXOC3L2, LOC441204, GNAO1, KLHL38, TRIM5, SGCZ, TMA16, KAT14, P2RX2, PNO1,
FLJ16779, FAM50A, SH2D2A, ATP6V0CP3, CCNI2, DUSP15, WNT1, BAMBI, PAX2, SPDYE4, LRRC25, LYPD3, ITCH, LOC100506585, CBX2, KIAA1656, NTN5, ARMH1, PALM2AKAP2, DNAJB14, MICAL1, NTN3, PLPP2, SMURF1, OSCP1,
MIPEPP3, ZNF688, RAPGEF4-AS1, RARG, GLTPD2, SLC1A1, GBGT1, NTF3, PPARG, HSD17B1, FOXB2, TCF4, ITGAM, ME2, LINC00840, STK26, ZNF23, SNRNP48, IRAK1, NXNL1, DNAJB5, LARGE2, GPR17, ARMC1, LNP1,
SLC52A1, LY86-AS1, TMEM41A, MCTP2, TIGD3, ALDH8A1, RFX2, TFF2, LCT, PRAF2, LOC255654, EIF4G3, NGFR, FNBP4, GUCY2EP, SLC4A8, KCNAB1, KLF15, CIB1, KRI1, NLGN3, UBXN2A, DCAF15, RORB, TSPAN15,
CCDC152, NMNAT2, MPDU1, ZNF490, CCDC62, RGS9BP, SUFU, ST6GALNAC6, SECISBP2, ATG9A, LRRC4B, PACSIN1, GAB2, PRTN3, CRADD, NFIB, SOWAHA, HVCN1, LINC00029, CYMP, ZBTB10, SLC35B2, ZNF217, NNMT, HRH3,
SPATA21, IL11RA, ATAD2B, OPRL1, DSN1, TCEAL4, PYY2, PADI4, PTAFR, ACTB, AFF2, OMA1, WDR86, SLIRP-OT1, MAPT, PRAME, FMR1-AS1, POLE2, RRM2, RPLP0P2, MLC1, MAGEA10, SCN1A, ATF3, PEDS1,
PTPRN, ARHGEF16, EPOR, UBE2H, TEX26, PRPF40B, NINJ2, PAX3, CCDC7, DIXDC1, FAM156A, GABRG3, ABHD6, C8orf82, MLF2, TRNP1, LINC00265, UFSP1, MASP2, CAMK1, SOX15, SNX22, SLC18A3, CAMK2A, ANGPTL6,
COX4I1, SYT1, LOC100129518, LOC729911, PCED1A, CCDC57, UNC45A, DOK4, GPR108, WIPF1, DOCK5, ZNF287, SMAD6, COMT, RHOB, KLC2, NUP205, ABCC11, ZEB2, LOC100652824, THRAP3, WIPF3, DKK4, TOLLIP-DT, TRMT61A,
RAB42, NOC2L, CLDN10, FOXK1, KCNH6, FBXO27, RNF186, SEC13, PLCL2, USP27X-DT, NUAK2, FER1L6, ZNF350, ACP4, TLNRD1, ZYX, DENND1C, LINC02167, ZBTB39, ZNF578, GRB2, FAM131A, MRPL20, ATOH8, SLC25A1,
SAMD11, SYCP2L, MAP4, GPX4, MAP2K2, C9orf163, FNDC10, SLC26A5, PTRH1, DND1, DGKH, ACBD6, UNC5CL, SERPINE2, OTULINL, GABBR2, PPP1R14A, PCSK7, CCKAR, CKLF-CMTM1, SLC22A11, BMS1, H2BC18, FOXJ2, RGS9,
MARCKS, BBS1, SH3TC2, C8orf33, ATRAID, KIF15, DCC, KIAA1143, RPP14, ACCS, PDZD8, ALG13, LRFN4, FAM3A, HNRNPF, LRRC41, HSPB8, SMIM10L2A, ASTN1, TBC1D3H, AGAP2, LBX1, PRR25, TSC22D3, DNAJC4,
TTC9B, DPF1, MZT1, SUV39H1, AGAP2-AS1, SRF, LTO1, SNHG4, PPP1R12B, SCAND2P, ANO8, PNKP, MIR4497, MAST1, LINC00475, IDO2, POLR2I, NGB, MROH6, KIF12, PRPF6, FOXI2, NID1, GFAP, CNDP1,
UQCRH, TXNDC11, TSKU, THAP4, CD6, LOC100128531, KRT36, SP9, MLST8, NRDC, FUS, DUSP5P1, ZFYVE28, MPL, BMF, PHACTR3, KIF22, CHRNB4, ADAM3A, PTOV1, MBOAT1, FAM181A, CRMP1, ADGRA2, FAM238C,
RPL10A, GAB4, AP4M1, HEYL, FGF6, AK1, GMPPA, RHBDF1, WDR45, UBALD1, CLDN7, RNF123, AIFM2, CDIP1, HOXB7, NAGS, ROGDI, HLA-DPB2, RIPOR2, ESRRB, TAX1BP3, PPA1, DAPL1, NFKB2, SUGT1P4-STRA6LP-CCDC180,
PPP1CB, LETM2, TGM7, CYTH1, ZNF34, LOC401296, PLA2G4E, NAV1, MYO18A, ARL8A, AXL, ALYREF, PDZD7, IL17C, AP4S1, SCRIB, MRPL41, CSTF1, GPR84, TRMT2B, SKOR2, FAM120C, MAP3K13, SULT2B1, RBM15,
EHHADH-AS1, DYNC1LI1, MON2, TMEM200B, LOC400927, LINC03040, NAA25, BEST1, XKR4, ZMYND15, BPIFB6, TULP1, SHE, CCDC74A, SPDEF, RNU5E-1, ELMOD3, UCK2, SLC32A1, HSPB6, RBM38, ADGRD1, CD44, OGG1, NRN1L,
CIMIP5, DOK2, ALPK1, MAP1LC3A, FBXL16, FZD2, MBTPS2, MYT1L, GAPVD1, RNF7, APC, CXCR5, ARSI, WSB2, ASIC2, RGS16, CDKL1, WDR53, AMN, RILPL2, RALYL, HSPB9, GNB3, RARRES2, CYP2W1,
TEAD1, TMEM184A, PCID2, TXNDC5, CHRNB3, IRF4, SLC25A5, DOK7, ZNF155, TMEM53, NOTCH3, LINC00917, LOC283856, FLJ44313, FBLN5, LOXL1-AS1, ADHFE1, ADAMTS4, PDLIM2, ATP8B2, ADGRG1, SLC16A6, ZNF747, SERGEF, SYNCRIP,
LINC00595, ZXDC, EML2, GDI1, EMX2OS, S100B, ESYT3, OTOS, SEPTIN12, FGF4, LDOC1, STMN2, POLR3E, ACHE, OBI1-AS1, CTSB, LOC100507564, LTK, HOXC6, PGS1, ALDH1L1-AS2, DLX2, BCL11B, PSD4, CALY,
ANKFN1, LINGO3, LOC283335, CLMN, TMEM218, CYP2D6, CPT1C, AGT, IQCH, IL16, DYDC1, NDUFAF4, ST8SIA3, TMEM240, STK35, MGC16025, CD81, NR2F2, VMAC, NFIA, ALKAL1, PPM1F, ZHX1, SH2D5, SLC61A1,
NR3C2, ZNF470, ADAMTS15, DIO3, FBXO43, KCNK17, UNQ6494, LRP2, AFF3, CAMK2N1, SLC2A7, ZNHIT1, TNIK, VPS33A, NEU3, REDIC1, SLC25A25, CD207, DAGLA, SUMO3, SYT13, MRO, TCAIM, HOXC12, ITGB6,
DNM1, CCDC170, TSKS, NFATC4, NPAS1, TFPI, MAGEB10, KCNQ3, DMPK, SCUBE2, NDUFA3, TOR4A, GABBR1, LRRC46, MRPS2, MRPL10, ARFGAP3, TBCC, TULP3, ARHGEF25, ADAM15, GNB2, GTSE1-DT, SYNE2, TMPRSS13,
CLDN1, TMEM233, OPRD1, ABHD14B, EFL1P1, GUCY2GP, CDRT15P3, PRLHR, PAX7, DRG2, IRF3, LOC100240735, STEAP2, JAM2, RHD, IKZF2, LMNA, MIR548I4, IFITM10, ZC3H12D, INTS12, MID1, HPF1, ZNF234, RBBP7,
PLEKHO2, CCDC106, MYLK3, TRAPPC10, KCNN2, NNT, C18ORF21, DEGS1, PHC2, RNF26, GJC2, SERPINF1, FOXJ1, ZNF98, FTCD, RAB11FIP4, OTUD3, GNG12-AS1, TBATA, ECEL1, TM4SF4, CLBA1, HIPK4, SDHB, MAK,
RPRD1B, CELF5, APBB3, TBX6, LOC100499194, NPRL2, MIR429, UBTD1, SEMA7A, DPYS, XK, NR2E1, ZC3HAV1L, LRCOL1, EFNA2, B4GALT4, TMCO6, PROSER1, KIF3A, REX1BD, CACNA1D, POU3F2, ARF6, MACROD1, RBAK,
SLC35D2, MIR202, RFWD3, KCNA6, ADAMTS6, ETV2, LMCD1, TRIM51, RNF168, YY2, SAXO6, ABAT, KLHL25, NSMCE4A, HLA-DRB6, HLA-DRB5, HLA-DRB1, FRMD6, GALC, KCTD19, PPDPF, PAK3, ZNF354A, COL17A1, TNFAIP3,
PPP1R27, BTN2A2, CAPG, C1orf141, SPSB2, NEUROG1, PTPRD, NOBOX, RHOA, FRAS1, GOLM2, PPP1R12C, MALL, SOX2, EVI5L, KIF6, PROKR2, TIMP2, RAB11B, PLEKHG2, PDE1C, RAB9B, KCNG3, LRFN1, DDX42,
MROH5, UNC5B, LPAR1, ACTRT2, TMEM63B, BACH2, GALNT18, SYVN1, BSN, S100A10, GRASLND, UBA1, CNPY4, ACP6, BIRC6, DYNLRB1, USP11, RNF135, IMP3, PIEZO1, EFHD1, CRTAP, GDNF, ZNF205-AS1, MRPS25,
TAF6, ATP4B, TSHR, RAI2, AOPEP, CYGB, LOC100128568, SCD5, LOC100652768, SLCO2B1, WDR72, B4GALNT3, GABRB2, THEM6, LOC100288974, ASXL3, KLF14, FRMD4A, TIMP4, PHF19, MAPK15, SNX31, SDHA, RUNDC3A, CSF2RB,
LOC148413, MACC1, ZNF589, VSX1, PSMG3-AS1, SMTNL2, ABCB6, RAP1A, C9orf40, RAD54L, SLC16A11, TUBA1A, CACFD1, ELMO3, ASL, LOC100049716, TEX10, NSUN5, PKD1L3, IPO13, HLA-L, LGALS3, HCG17, FOXS1, RBP7,
NEURL3, SOX7, PGAM2, TDP1, SHC4, FRMPD4, PIGA, ITM2A, MFSD12, POP7, LOC653160, ZBTB11-AS1, SSTR5, GAB3, CD8A, GYG2P1, KRTAP3-1, AGAP11, SLC25A18, FGL1, POLR3C, WDR83, FAM114A1, TSC22D4, SARDH,
CWH43, RPSA2, NEK4, GPIHBP1, PBX1, SCUBE3, HRH1, ZNF114, ZNF790, DPM1, CRYBA2, ASCL5, PDX1, KCTD1, CYFIP2, AGTRAP, FGF17, MADCAM1, DAGLB, LOC113230, ACTL9, VMP1, GPR161, POU3F3, DIRAS1,
HAPLN2, EML1, SIGMAR1, SGK3, AJUBA, CCDC47, MPG, ATP2A1, CACNG2, OLIG3, UCN, SLC6A2, PANX3, PTGR3, FAM120AOS, P2RX7, ICAM5, TRIM54, CSAD, PRELP, NSUN4, PKD1L2, PID1, TRH, SARS2,
DLK1, ZNRF3, SLC2A9, FENDRR, DYRK2, PRR5L, MYCBPAP, ASPDH, DUOXA1, RAPGEF2, RNF6, NOTUM, TCEAL7, CEP128, GTF2IP1, RWDD2B, AK8, CYTH3

Low dna methylation (1297):
OIP5, INMT-MINDY4, GPC5, DCT, LOC100129534, SCN1B, CTSZ, NFKBIB, HGC6.3, OSGEPL1, SLC4A7, PTPN21, DAAM1, FANK1, DDRGK1, KLK13, RNF121, SIAH3, SRRT, HELZ, LIMCH1, SLC25A3P1, COMMD10, CYP4F22, SLC47A1,
DCAF8, OAZ3, EDF1, ADGRA3, AVL9, DKK3, ZNF704, RNF115, YAF2, ACBD4, GNG4, SACK1F, HCAR2, FOXO1, DMBT1, TBCB, IPO7, PPFIBP1, BLTP3A, UQCR11, PTBP2, HLA-DMA, CIB2, LRRC30, MSH4,
ANGEL1, MATN1-AS1, ZNF319, EIF3B, GRIK1, PADI1, ESF1, AMACR, GLE1, YEATS4, ZNF488, DHTKD1, SETD4, FOLH1, DHX30, ZNF804B, OSMR, CBL, SLC22A6, DNAAF9, CHD8, GNPNAT1, FAXC, PLEKHM3, NAA11,
LARP4, STX5, RGPD3, TLK2, SNAP23, FDPS, STAU1, TPST2, SQSTM1, ZBTB40, MRPL55, HYAL1, TMEM248, SLC35G1, ENOPH1, PPARGC1A, MTDH, ADCK5, ESS2, CDH6, SLC5A4, BAHD1, CFAP144P1, HRH2, IPO11,
MBNL2, CDK5RAP1, FFAR2, E2F1, LIPE, CD300LD, PTPRO, SLC25A15, MEG9, TMCO4, SGK1, MYADML, SLC11A2, OBP2B, SBSN, THOC5, HIVEP1, IGF1R, TNPO3, IQGAP3, AIMP2, HSH2D, FAM228B, TEX261, CCHCR1,
ZNF442, MYPN, EMG1, LOC285889, DUSP2, KCNQ5, TBC1D3P2, TMOD3, BTBD6, CEACAM21, TCHP, ATP5MJ, DUS3L, UNC80, C19orf81, PIGC, ERCC6L2, TMEM250, NBR2, SALL3, AMMECR1L, ZNF579, SLC25A51P1, CPA6, GLTP,
DOCK7, TEX2, SETMAR, CROCCP3, TBC1D7, PIGU, CBFB, AURKB, BRCA1, ELAVL2, CRX, SATB1, NBPF10, ARMC9, VEGFA, RUSC1-AS1, SUMF1, RASGEF1B, STIP1, ST3GAL4, MLPH, SRGAP3, LRRC49, FCRL5, TRIM15,
RNF170, ATE1, PYGM, SPTBN2, HGSNAT, AIPL1, CMTM8, ART3, MFN2, HERC2, AHCY, PARD6G, HOOK3, MXD4, UNK, PALLD, RPS15, ADSS2, TMEM209, ADAMTS13, AP2A2, LGALS7, TLR9, FAM194C, ANKRD55,
RFLNB, BRD3, LOC253573, ARB2A, DISP2, MARCHF10, ASIC3, ARMH3, FAM182A, MRPL23, TIPE1, ACTR6, TRAPPC2L, NSMF, FLOT2, MINDY4, KY, SLC20A2, SPDYC, GPAT2, CNIH3, LOC100287944, TDRD9, OOEP, TM9SF1,
HDGFL1, CEP112, FKBP8, SAXO1, PHRF1, CDR2L, KCNK13, ARHGAP18, PGCKA1, ZNF398, MYO1F, SSBP3, DNAJA1, CSNK1A1P1, ITIH2, ARK2C, URB1, SLC16A1, VPS51, HS6ST3, FAM124A, CASKIN1, RET, AGBL4, DGCR5,
CRK, KHDRBS2, NUBP1, NSG1, DEF8, PTPRS, DENND5A, LINC00885, OS9, HCAR1, TRAM2, SLC26A1, BSG, KLHL17, SLC2A1, PRICKLE3, ITGA3, DNAAF4, RGS7, ZNF664-FAM101A, FBXW5, PPP1CC, LRG1, SLC12A9, SYCE1L,
PPP1CA, RALBP1, OR8U8, SLC9A8, MCOLN1, PLEKHA6, ITPR3, NUP50, RSPO4, ATP6V1G2-DDX39B, SLC9A5, DDX39B, COBL, CAPS, KATNB1, BNC2, SHISA6, ATN1, PHF2, P4HA1, CCNF, LOC645166, ADA, MIR548H3, KATNA1,
CNTLN, GCH1, FSTL3, HMGB1, NTRK3, SCRN1, ABCC1, LOC100507377, SKAP1, STXBP2, LOC441242, RUVBL2, PHACTR4, ITGB2, PLK5, TSEN54, CPAMD8, CMTM7, COQ8B, RGPD5, GPC6, HNRNPA2B1, A3GALT2, DOCK10, HUS1B,
ADGRL1, SIVA1, DNAH7, SNX29, LOC100128885, TRMT44, GP9, CLSPN, APCDD1L-DT, ZNF85, ZCCHC24, ENTHD1, TBC1D1, SNX24, ACADS, SLC25A33, CHTF8, DPH6-DT, PCDH7, RFX4, RPGRIP1L, ZNF783, NLRP12, TBC1D22A, TRPM6,
C8G, SPATA2, PPA2, PCSK4, ATAD2, AP3D1, ANKRD53, PTCD2, FNTA, QNG1, POGK, ANO2, FER1L5, TWF2, ZC3H12C, CXCL14, PDE6D, NANOGP1, LGALS4, VOPP1, ENKD1, QPRT, SLC27A5, KIR3DX1, SRSF2,
CDC123, PRRC2B, LOC100133461, MYH10, SLC22A12, CDHR4, PIWIL2, SENP5, IGFLR1, ADH5, PDS5B, ATP2A2, SMOC1, LRRC8C, SPINDOC, TMEM143, L3MBTL4, SETX, FAN1, SPECC1, LOC100506023, PPHLN1, LSM10, RAI1, THEMIS2,
FLJ23867, MACROD2, IWS1, PNMT, TRIT1, G2E3, LRFN3, MKNK2, PSMD1, RHPN1-AS1, MS4A13, NUFIP2, AP3S2, APOBEC3F, OGFOD2, ANXA7, TGIF1, DMRTB1, SAMD8, CPNE6, METTL25B, HACD3, ARPC3, CHIC1, PDXDC1,
LRRD1, CALCOCO1, ACSS2, BAP1, PRDM2, ARSJ, RPL19, NRDE2, LILRA6, MCM2, VAC14, GUCY2C, WDR82, MAP3K3, CEP41, DLAT, CCDC127, CIMAP1A, TMEM259, RNF113B, POC1B, ENTREP3, SYT17, ANKRD11, MTCL2,
ZBTB47, GJB4, PRMT2, FLJ43879, LRRC37BP1, BBS4, BATF2, SOX13, CHCHD2, PHLPP2, ARHGEF19, YBX2, BST2, MTG2, CLEC1A, ZNF816, RHBDF2, GRIN3A, IL32, GET4, GTSE1, ATG4B, EEF1B2, DVL2, DNAAF5,
SLC26A9, PI15, KSR1, NUDT5, BRAF, RGPD6, DNM3, DFFA, L3MBTL1, FAT3, LYPLA1, GRN, TRIM35, MICOS13, BRICD5, SGMS1, PRF1, FES, ELFN1, AP4E1, EDARADD, CEP85, ACTG2, TSPAN14, PTGIR,
SDHAP1, P2RY2, PRR22, PTPDC1, NADSYN1, SUGP1, BBS9, ANKRD30BP2, UHRF1, LEF1, DOT1L, STIMATE, STIMATE-MUSTN1, COLEC12, DPY19L4, PAH, ARHGAP15, LOC440600, SLFN13, APOO, GOLGA3, TBL3, SYTL4, TTLL12, PRPF38A,
GIPR, DTX2P1-UPK3BP1-PMS2P11, NKIRAS2, WNT9A, JARID2, PRKXP1, GYS1, GCN1, VEZF1, MFSD11, SPTY2D1, ZNF689, KIFAP3, ECE1, SPATA6, ITGA11, LCP1, LOC643441, SMCO2, FGFRL1, CCDC74B, RPRD2, PKD2L2, ZNF33B, ARPIN-AP3S2,
CARD8, SMARCB1, VDR, C20orf203, TTC23L, INSL3, LRCH3, MAEL, BAX, KLF7, FAM90A1, ANXA11, CLEC18B, LARGE1, ZSWIM9, KCNJ13, GIGYF2, CIDEA, POM121, CLDN15, YY1, CSPP1, LOC100129034, MT1HL1, CDK3,
TMEM82, MGAT5B, ASB10, TMEFF1, GML, LOC646999, MSANTD3-TMEFF1, SYNGAP1, PSMA1, MYH15, REST, ADNP2, RGL1, TAF1B, TXNRD1, JUN, PLA2G4B, ICOSLG, MYO5B, SPIRE2, AKNAD1, FKBP10, ACAN, TVP23A, ZRANB3,
CACNA2D1, KIF21A, SRPK2, GNMT, GAREM2, HPGDS, MPC1L, LRP3, TSGA10, TMLHE-AS1, RC3H2, WDR5, NOX3, EXD3, ABHD17A, LIPG, SRRM2, IL2RB, MARCHF4, TEKT3, TAF15, MCUB, KMT2C, UNKL, KLF9,
PCGF2, XRRA1, KCTD2, PM20D2, LOC400655, CTDP1, ZFPL1, R3HCC1L, FLT3, TAOK1, KDM5A, KIAA1191, ZNF672, MIR4746, TNC, CATSPERE, RRP9, P3H2, KCNMB3, NCF2, FPGT-TNNI3K, APOE, POLL, NEURL4, PGM2L1,
NFATC2, CIRBP-AS1, C10orf90, TPRA1, SUN1, GHR, GLI3, ICA1L, CLIC2, MORC2-AS1, ERG, NPHP4, DUSP21, UQCRHL, SLC45A3, IGF2BP2, SAFB, CLK2, NAIF1, SLC6A1, SFPQ, SASH1, FH, ASH1L, PDXDC2P-NPIPB14P,
NARF, NPHP3-AS1, NCOR1, ADGRF3, TPTE2, GIMAP1-GIMAP5, GDF11, ABCG2, RAB30, TECPR1, KCNB2, PLD6, MBOAT2, TIMM44, LINC00200, GABRB1, MON1B, TMCO1, UHMK1, OSBPL10, ERCC3, PHLPP1, GAL3ST3, MROH8, TJAP1,
PADI2, C8orf76, LOC344967, MATK, PYROXD2, ZC3H11A, ZFYVE9, CCDC134, XRCC3, ATP6V0C, CCT6A2P, PPP4C, SLC9A4, THSD4, LOC728730, PI4K2B, RASSF6, HADHA, PGC, LOC100129520, FLJ40288, SLC17A9, TALDO1, TPST1, WNT2B,
FNIP2, CYP1A1, DMTN, SVOP, TNFRSF1A, TMEM132A, RSU1P2, RMDN2, LGI3, NPNT, NWD1, SCN2A, HSPA7, AASDH, ARHGAP44, TMIGD2, BFSP1, ALG9, PSENEN, LINC00208, TEPSIN, PLXDC2, CLEC18C, GGT1, C3orf70,
UBN1, CEP192, MUC17, RMDN2-AS1, IFNAR1, PCDH1, FGFR4, EIF4G1, SLC25A34, RHPN1, LOC100506122, MEGF8, C5orf47, CARMIL3, CADM2, SUSD1, TCF15, CERT1, MSH3, PIAS1, SIAH1, NMT2, TOMM20L, LOC100130417, CSNK1G1,
NEIL1, MATN4, EFCAB5, SLC25A47, MANBAL, DZIP1, TMEM150A, CLK2P1, CEP76, FHAD1, APP, ZNF608, MRM1, CMTM4, RPL3L, KLHL8, CORO2A, TTTY14, PLOD1, BMP15, TENT5B, TDRD12, ACSM1, ZNF446, C16orf90,
HEATR4, CABP2, FSCN1, CASP8, LOC389895, PRAM1, PPP1R10, HERPUD2, TSC2, HIVEP2, ZDHHC8BP, NUP188, UCKL1, PRMT1, MTMR12, HS2ST1, CDK15, PTPRQ, SMC3, GIMAP1, PARVG, CABLES1, LBH, PPIE, TIMD4,
TRIM3, B3GNT8, CAPRIN1, NINJ1, GTF2IRD2B, FAM20B, FGD6, CYBC1, SF3A2, MELK, CNN1, TAPT1-AS1, NEK6, AOC2, PRSS53, MIR548F5, ZDHHC16, PLXNB2, MIR548AN, LCOR, HACL2, WDFY4, SYNPO2, STK11IP, GPSM2,
UTS2, ZFP92, SLC48A1, FBP1, ABCA13, EFCAB12, ADCY3, WFIKKN1, UACA, NRXN3, FMN1, PEA15, HCG27, ZNF582, PTPMT1, ERBB2, IRF8, TCFL5, NDUFS3, NDUFB6, TZMP1, HRCT1, CGGBP1, CRELD2, RHOXF1,
CTDSPL, NCOA4, SLC30A9, SFMBT2, POLB, PCBP2, IFT38, SLC25A40, UNC5C, RIPK4, CISH, LOC283692, OTUB1, USP46, SYMPK, FGFR3, CCDC9, TAFA5, ECRG4, TFPT, ZNF804A, PM20D1, EMSY, STAT2, RFX3,
TYW3, BOD1L1, ZNF610, SLC6A6, VWA3A, DNAH2, ERF, UCHL3, PECAM1, IGF2BP3, C2CD4C, TBC1D8, AKAP8L, EP400, APBA3, MIR5090, CFHR4, MAP3K10, AGAP1, SCFD2, SPACA9, MIR1225, NCOA2, CAMK1D, NLRP11,
SPAG9, CRCP, METTL26, EGLN2, SPNS2, PLIN5, RBMXL3, CNOT6, PSPN, SULT4A1, SPR, MAPRE3, ZSCAN30, KLHL26, CDH8, SGPL1, GID4, CPNE2, BANP, PIP5K1B, PADI6, HDAC7, RNF157-AS1, CHCHD3, RNF215,
ZNF282, SLC22A14, PSMG2, CCDC157, SIRT1, PRSS46P, S100A16, ECHDC3, RNF41, RBFA, CSAG4, LOC284865, TMEM132D, VPS54, TLE2, WDR77, TESK2, MAN2A2, ANKRD13A, ATP5PB, TPP2, CERS6, PHETA1, RACK1, CELA2B,
CPLX2, NSD1, CA12, DNMT1, DNA2, UBE3B, UPF3A, NLRX1, NUDT3, SEPHS2, FBXL6, CD163L1, SYNDIG1, NOM1, TRIM14, USP30, CYP4F12, VASP, FAM151A, LOC155060, CAB39L, HABP4, APOBEC3H, LMF2, F2RL3,
NT5DC2, CFHR3, SNX29P2, ITGB3BP, MKI67, ERLEC1, COL6A4P2, DDX11-AS1, PYCR2, ENPEP, SLC46A1, PPFIA2, NPAS3, SPC24, MAGEA12, MREG, ZNF738, LOC284009, HELB, TRMT11, TRIP12, HGS, GALE, DNAAF3, DDX3X,
NPTXR, PUS1, XPO6, MIR155HG, LRRC45, ULK4P3, KCNK10, ABCA12, NHERF1, FBXO10, FAM193A, USP32, CLU, TASP1, PKMYT1, RASSF7, PGAP6, SLC66A2, DAZAP1, NTAN1, ITPRIP, PDZRN3, TMEM255B, LOC149950, RPL23AP53,
VRK3, TTC17, ANKRD36BP2, RPS10-NUDT3, UBE2E3, ANKFY1, PTPRE, PSD2, UBR3, SPAG5-AS1, RSKR, PTGIS, AGK, C2CD2L, PTPRC, ADK, EIPR1, TRIM41, INTS11, CYS1, CORIN, AKAP13, ANKRD23, SACK1G, GTF2I,
COG1, GRINA, LOC100130950, ADAM20P1, RNF103, SCIMP, OLR1, TERF2IP, TPK1, ZDHHC12, SNX14, KNCN, VDAC3, ZNF512, ESRP2, EDN3, MPP2, ARHGAP5, LINC00663, LCN15, BASP1, PFKL, OFCC1, GRAMD1A, UGGT2,
CNN2, DHX35, CAMK4, ANKLE1, LRP10, LRRC1, MIR412, BAIAP3, UROD, PYGB, CYP4F2, CCDC27, USP30-AS1, MPDZ, MRLN, MGMT, TRRAP, UBE2K, TPPP, MADD, RXFP1, ACSF3, TIMM23B, TIMM23, TTLL4,
TSSK2, ADRA1B, SEZ6L2, LOC150935, ISLR, BMP1, FAM107B, AGFG1, ZNF22, OBSCN, CYBA, CSF3R, PNMA5, RBBP8NL, CCDC175, SNX25, USP14, ACBD5, ZNRF1, GAL3ST2, BORCS5, ERP44, ALDH16A1, LOC115110, RPUSD2,
A1CF, DUSP16, ZBTB11, ITGB1BP1, LOC339622, ACOX3, IFIT3, FAM184B, LOC652276, ADAMTS14, PZP, APAF1, TMC4, PCNT, CHAF1B, MYOCD, CASC2, GINS3, SSTR4, PIGK, NBR1, VPS18, NSMCE2, CNTNAP3, REEP6,
XIRP2, FAS, NHEJ1, CCDC144NL, HDAC3, ARID3A, TBC1D10C, TMEM38A, ARHGAP35, ZC3H7A, CNEP1R1, METTL15, MSANTD3, PTGES, LGALS8, MAD1L1, SLC4A1AP, GALNT7, UBAC1, PLGRKT, ANGPTL8, PIGL, GPR15LG, ITM2C, WDR37,
NFX1, FADS1, MFGE8, UAP1, EPN1, LSMEM2, COL24A1, IFRD2, MTCH2, PPP2R3A, CNGB3, ARFGAP1, RBM42, SPTLC2, OBSL1, ILK, GCNA, SERPINH1, PCDH9-AS2, SASH3, SSBP4, PDGFRB, MYADML2, IFFO1, UBXN11,
DVL3, CCDC77, DMXL1, SLCO1A2, MAP3K21, POF1B, XPR1, CDH19, CCNI, USP1, CARHSP1, SOSTDC1, TBC1D2B, CCDC124, ZNF789, VPS13D, TMEM101, PAXIP1, PPFIA1, TRPM2, BPHL, PHKG1, HSPBAP1, SLC26A11, CAPN14,
SLC44A5, LOC400548, SFSWAP, CLASP2, MAP3K15, LINC00689, LCN8, RPS6KA4, GREM2, LINC00330, PKHD1L1, VAPB, ITPKB, ARMC7, NT5DC4, FLNB, GPAT4, NDC1, LZTR1, KIF21B, ECI1, MRPS15, DPCD, GRM8, RNF213,
ACADVL, STAG1, BRD1, JAKMIP1, DDX50, STRN4, KCND1, POM121C, ARHGEF10, PSAT1, SLC45A1, KREMEN1, FGF19, LINC00642, TPM3, EXOSC4, FCHSD1, C1orf21, LAGE3, CSTB, BCAT2, MAP3K19
